Organism: Homo sapiens
Source: Human Phenotype Ontology gene annotations

Genes with this phenotype in their diseases (43):
- ASXL1 (ASXL transcriptional regulator 1): Bohring-Opitz syndrome (ORPHA:97297, very frequent); Bohring-Opitz syndrome (OMIM:605039)
- BAZ1B (bromodomain adjacent to zinc finger domain 1B): Williams syndrome (ORPHA:904, occasional)
- BUD23 (BUD23 rRNA methyltransferase and ribosome maturation factor): Williams syndrome (ORPHA:904, occasional)
- CDKN1C (cyclin dependent kinase inhibitor 1C): Beckwith-Wiedemann syndrome (OMIM:130650)
- CLIP2 (CAP-Gly domain containing linker protein 2): Williams syndrome (ORPHA:904, occasional)
- DNAJC30 (DnaJ heat shock protein family (Hsp40) member C30): Williams syndrome (ORPHA:904, occasional)
- DVL1 (dishevelled segment polarity protein 1): autosomal dominant Robinow syndrome 1 (OMIM:180700)
- EDEM3 (ER degradation enhancing alpha-mannosidase like protein 3): congenital disorder of glycosylation, type 2v (OMIM:619493, 3/12)
- EIF4H (eukaryotic translation initiation factor 4H): Williams syndrome (ORPHA:904, occasional)
- ELN (elastin): Williams syndrome (ORPHA:904, occasional)
- FGFR1 (fibroblast growth factor receptor 1): Encephalocraniocutaneous lipomatosis (ORPHA:2396, frequent)
- FKBP6 (FKBP prolyl isomerase family member 6 (inactive)): Williams syndrome (ORPHA:904, occasional)
- GeneID:105259599: Beckwith-Wiedemann syndrome (OMIM:130650)
- GNAQ (G protein subunit alpha q): familial multiple nevi flammei (OMIM:163000); Familial multiple nevi flammei (ORPHA:624, very frequent)
- GTF2I (general transcription factor IIi): Williams syndrome (ORPHA:904, occasional)
- GTF2IRD1 (GTF2I repeat domain containing 1): Williams syndrome (ORPHA:904, occasional)
- GTF2IRD2 (GTF2I repeat domain containing 2): Williams syndrome (ORPHA:904, occasional)
- H19 (H19 imprinted maternally expressed transcript): Silver-Russell syndrome due to an imprinting defect of 11p15 (ORPHA:231140, occasional)
- IFT140 (intraflagellar transport 140): Cranioectodermal dysplasia 5 (OMIM:621180, 1/1)
- IGF2 (insulin like growth factor 2): Beckwith-Wiedemann syndrome (OMIM:130650); Silver-Russell syndrome due to an imprinting defect of 11p15 (ORPHA:231140, occasional)
- KCNQ1 (potassium voltage-gated channel subfamily Q member 1): Beckwith-Wiedemann syndrome (OMIM:130650)
- KCNQ1OT1 (KCNQ1 opposite strand/antisense transcript 1): Beckwith-Wiedemann syndrome (OMIM:130650)
- KRAS (KRas proto-oncogene, GTPase): Encephalocraniocutaneous lipomatosis (ORPHA:2396, frequent)
- LIMK1 (LIM domain kinase 1): Williams syndrome (ORPHA:904, occasional)
- METTL27 (methyltransferase like 27): Williams syndrome (ORPHA:904, occasional)
- NCF1 (neutrophil cytosolic factor 1): Williams syndrome (ORPHA:904, occasional)
- NEK9 (NIMA related kinase 9): Nevus comedonicus syndrome (ORPHA:64754, occasional)
- NXN (nucleoredoxin): Autosomal recessive Robinow syndrome (ORPHA:1507, occasional)
- PIK3CA (phosphatidylinositol-4,5-bisphosphate 3-kinase catalytic subunit alpha): Megalencephaly-capillary malformation-polymicrogyria syndrome (ORPHA:60040, very frequent); CLAPO syndrome (ORPHA:168984, very frequent)
- PUF60 (poly(U) binding splicing factor 60): Intellectual disability-cardiac anomalies-short stature-joint laxity syndrome (ORPHA:508498, occasional)
- RFC2 (replication factor C subunit 2): Williams syndrome (ORPHA:904, occasional)
- ROR2 (ROR family WNT receptor 2): autosomal recessive Robinow syndrome (OMIM:268310); Autosomal recessive Robinow syndrome (ORPHA:1507, occasional)
- SETBP1 (SET binding protein 1): intellectual developmental disorder, autosomal dominant 29 (OMIM:616078, 1/6)
- SLC26A2 (solute carrier family 26 member 2): diastrophic dysplasia (OMIM:222600, 3/12)
- SMC3 (structural maintenance of chromosomes 3): Cornelia de Lange syndrome 3 (OMIM:610759, 1/12)
- SPTSSA (serine palmitoyltransferase small subunit A): spastic paraplegia 90A, autosomal dominant (OMIM:620416, 2/2)
- STX1A (syntaxin 1A): Williams syndrome (ORPHA:904, occasional)
- TBL2 (transducin beta like 2): Williams syndrome (ORPHA:904, occasional)
- TGFB3 (transforming growth factor beta 3): Rienhoff syndrome (OMIM:615582, 1/1)
- TMEM270 (transmembrane protein 270): Williams syndrome (ORPHA:904, occasional)
- TRIM37 (tripartite motif containing 37): mulibrey nanism (OMIM:253250, 21/42)
- VPS37D (VPS37D subunit of ESCRT-I): Williams syndrome (ORPHA:904, occasional)
- WNT5A (Wnt family member 5A): autosomal dominant Robinow syndrome 1 (OMIM:180700)

Further genes annotated to more specific terms (11):
CDK10 MED25 CDK13 FRA10AC1 ASXL2 PLP1 FZD2 LBR DVL3 DIS3L2 RBM8A

Phenotype: Nevus flammeus
A congenital vascular malformation consisting of superficial and deep dilated capillaries in the skin which produce a reddish to purplish discolouration of the skin.
Identifier: HP:0001052
Synonyms: Nevus simplex; port-wine stain
Parent terms: is a Nevus; is a Capillary malformation
Child terms with annotated genes: Nevus flammeus of the forehead (8); Naevus flammeus of the eyelid (7)
